# ribosomal small subunit assembly

Organism: Homo sapiens
Source: Harmonizome dataset GO Biological Process Annotations 2025
Set type: biological process
Association: gene-biological process associations from curated gene annotations
Measurement: association by literature curation

The aggregation, arrangement and bonding together of constituent RNAs and proteins to form the small ribosomal subunit. (Gene Ontology, GO_0000028)

Genes (17):
- ERAL1 (Era like 12S mitochondrial rRNA chaperone 1)
- FAU (FAU ubiquitin like and ribosomal protein S30 fusion)
- MCAT (malonyl-CoA-acyl carrier protein transacylase)
- METTL17 (methyltransferase like 17)
- MRPS7 (mitochondrial ribosomal protein S7)
- PWP2 (PWP2 small subunit processome component)
- RCC1L (RCC1 like)
- RPS14 (ribosomal protein S14)
- RPS15 (ribosomal protein S15)
- RPS19 (ribosomal protein S19)
- RPS27 (ribosomal protein S27)
- RPS27L (ribosomal protein S27 like)
- RPS28 (ribosomal protein S28)
- RPS5 (ribosomal protein S5)
- RPSA (ribosomal protein SA)
- RPSA2 (ribosomal protein SA 2)
- RRP7A (ribosomal RNA processing 7 homolog A)

Link: http://amigo.geneontology.org/amigo/term/GO:0000028
